Phenotype: increased body weight
Species: Rattus norvegicus
Database: Rat Genome Database, Mammalian Phenotype annotations
Description: greater than normal average weight
Identifier: MP:0001260
Synonyms: high body weight; increased weight
Parent terms: is a abnormal body weight; is a increased body size; is a increased total tissue mass
Child terms with annotated genes: obese (3)

Genes whose perturbation gives this phenotype (24):
- Lrrk2 (leucine-rich repeat kinase 2): PMID:24244710
- Gla (galactosidase, alpha): PMID:29979634
- Glp1r (glucagon-like peptide 1 receptor): PMID:35618993
- Abcb1a (ATP binding cassette subfamily B member 1A): PMID:23569176
- Lep (leptin): PMID:22948215
- Alms1 (ALMS1, centrosome and basal body associated protein): PMID:30385718
- Cyp27b1 (cytochrome P450, family 27, subfamily b, polypeptide 1): PMID:32231239
- Fh (fumarate hydratase): PMID:27556703
- Lepr (leptin receptor): PMID:23154293; PMID:11500530; PMID:20159938; 2 more
- Cyp2j4 (cytochrome P450, family 2, subfamily j, polypeptide 4): PMID:29656108
- Ldlr (low density lipoprotein receptor): PMID:28469073
- Adcy3 (adenylate cyclase 3): PMID:40492272; PMID:39632398
- Pink1 (PTEN induced kinase 1): PMID:24969022
- Mstn (myostatin): PMID:27289021; PMID:25640143
- Gper1 (G protein-coupled estrogen receptor 1): PMID:30354811
- Tnf (tumor necrosis factor): PMID:9590569
- Bdnf (brain-derived neurotrophic factor): PMID:23583595
- Nr1i2 (nuclear receptor subfamily 1, group I, member 2): PMID:28716828
- Adora2b (adenosine A2B receptor): PMID:26385692
- Krtcap3 (keratinocyte associated protein 3): PMID:36219827; PMID:36212147
- Mecp2 (methyl CpG binding protein 2): PMID:27329765
- Mc4r (melanocortin 4 receptor): PMID:24400148; PMID:21527895
- Cdkn1b (cyclin-dependent kinase inhibitor 1B): PMID:30893315
- Nrg1 (neuregulin 1): PMID:23022220

Further genes annotated to more specific terms (1):
- Prlhr (prolactin releasing hormone receptor)
